Organism: Bos taurus
Source: Gene Ontology annotations
Aspect: biological process
Evidence codes: IEA electronic annotation

Genes annotated directly: involved in, IEA (4):
MIA3, TLR6, AKT1, TICAM1

GO term: cellular response to oxidised low-density lipoprotein particle stimulus
Any process that results in a change in state or activity of a cell (in terms of movement, secretion, enzyme production, gene expression, etc.) as a result of an oxidized lipoprotein particle stimulus.
Identifier: GO:0140052
Synonyms: cellular response to ox-LDL particle stimulus; cellular response to oxidised LDL particle stimulus; cellular response to oxidized LDL particle stimulus; cellular response to oxidized low-density lipoprotein particle stimulus; cellular response to oxLDL particle stimulus
Parent terms: is a cellular response to low-density lipoprotein particle stimulus
